mesodermal to mesenchymal transition involved in gastrulation
Bos taurus, Gene Ontology annotations

The epithelial to mesenchymal transition process in which a mesodermal cell loses apical/basolateral polarity, severs intercellular adhesive junctions, degrades basement membrane components and becomes a migratory mesenchymal cell as part of the process of gastrulation.

Identifier: GO:0060809
Parent terms: is a epithelial to mesenchymal transition; is a embryonic morphogenesis; part of gastrulation
Aspect: biological process
Evidence codes: IEA electronic annotation

Genes annotated directly (1):
- TASOR (transcription activation suppressor): involved in, IEA
